# 346 min post first-cleavage Ce

Organism: Caenorhabditis elegans
Source: WormBase development annotations

The time period encompassing the 346th minute post first cleavage at 20 Centigrade with respect to Sulston's lineage tree.

Genes expressed at this stage: WBPaper00040986 (57):
nhr-25 swsn-7 rad-54.L2 lin-26 saeg-2 pal-1 rbm-26 R144.3 egl-27 C50F7.5 F21D5.9 zip-8 unc-130 pgp-3 pha-4 elt-6 dhhc-10 moe-3 ceh-6 eor-1 tbx-8 cep-1 lsy-27 elt-1 sup-37
ceh-43 ama-1 cnd-1 ceh-41 mnm-2 nhr-68 myrf-2 ceh-16 dsl-1 egl-5 lin-32 nhr-171 nhr-69 madf-10 ceh-21 glp-1 tps-2 die-1 fkh-4 C25D7.10 cdc-5L ttx-3 attf-4 lin-39 alr-1
gadr-1 mab-5 ges-1 nfyb-1 nhr-23 nhr-49 sdz-28

Identifier: WBls:0000457
Parent terms: is a occurrent; is a C. elegans life stage occurring during enclosing embryo; part of enclosing embryo Ce
